negative regulation of potassium ion import across plasma membrane
Rattus norvegicus, Gene Ontology annotations

Any process that stops, prevents or reduces the frequency, rate or extent of potassium ion import across the plasma membrane.

Identifier: GO:1903287
Parent terms: is a negative regulation of potassium ion transmembrane transport; is a regulation of potassium ion import
Regulates: negatively regulates potassium ion import across plasma membrane
Aspect: biological process
Evidence codes: IDA direct assay; IMP mutant phenotype; ISO sequence orthology

Genes annotated directly (4):
- Mir30d (microRNA 30d): acts upstream of, IMP (part of regulation of membrane repolarization; occurs in regular atrial cardiac myocyte) PMID:27180889; ISO
- Mir103a1 (microRNA 103a-1): acts upstream of, ISO
- Mir103a2 (microRNA 103a-2): acts upstream of, ISO
- Mir26a1 (microRNA 26a-1): acts upstream of, IDA (occurs in regular ventricular cardiac myocyte) PMID:23543060; ISO
